# Anaplastic oligodendroglioma

Organism: Homo sapiens
Source: Enrichr library Rare Diseases AutoRIF Gene Lists
Set type: genes associated with a disease
Resource: https://amp.pharm.mssm.edu/geneshot/

Genes (121):
- ABO (ABO, alpha 1-3-N-acetylgalactosaminyltransferase and alpha 1-3-galactosyltransferase)
- AGA (aspartylglucosaminidase)
- APC (APC regulator of Wnt signaling pathway)
- ASL (argininosuccinate lyase)
- ATRX (ATRX chromatin remodeler)
- BAD (BCL2 associated agonist of cell death)
- BAX (BCL2 associated X, apoptosis regulator)
- BCL2 (BCL2 apoptosis regulator)
- BCL2L1 (BCL2 like 1)
- BCR (BCR activator of RhoGEF and GTPase)
- BRAF (B-Raf proto-oncogene, serine/threonine kinase)
- C3 (complement C3)
- C6 (complement C6)
- CA2 (carbonic anhydrase 2)
- CASP3 (caspase 3)
- CASP8 (caspase 8)
- CD34 (CD34 molecule)
- CD4 (CD4 molecule)
- CD44 (CD44 molecule (IN blood group))
- CD68 (CD68 molecule)
- CD99 (CD99 molecule (Xg blood group))
- CDK2 (cyclin dependent kinase 2)
- CDK4 (cyclin dependent kinase 4)
- CDKN1A (cyclin dependent kinase inhibitor 1A)
- CDKN1B (cyclin dependent kinase inhibitor 1B)
- CDKN2A (cyclin dependent kinase inhibitor 2A)
- CDKN2B (cyclin dependent kinase inhibitor 2B)
- CDKN2C (cyclin dependent kinase inhibitor 2C)
- CHI3L1 (chitinase 3 like 1)
- CIC (capicua transcriptional repressor)
- CNP (2',3'-cyclic nucleotide 3' phosphodiesterase)
- COIL (coilin)
- DMBT1 (deleted in malignant brain tumors 1)
- EFS (embryonal Fyn-associated substrate)
- EGF (epidermal growth factor)
- EGFR (epidermal growth factor receptor)
- EMP3 (epithelial membrane protein 3 (MAM blood group))
- ERBB2 (erb-b2 receptor tyrosine kinase 2)
- ERCC2 (ERCC excision repair 2, TFIIH core complex helicase subunit)
- FAS (Fas cell surface death receptor)
- FGF2 (fibroblast growth factor 2)
- FGFR1 (fibroblast growth factor receptor 1)
- FGFR3 (fibroblast growth factor receptor 3)
- FOS (Fos proto-oncogene, AP-1 transcription factor subunit)
- FUBP1 (far upstream element binding protein 1)
- GAL (galanin and GMAP prepropeptide)
- GAN (gigaxonin)
- GFAP (glial fibrillary acidic protein)
- GIP (gastric inhibitory polypeptide)
- GSTP1 (glutathione S-transferase pi 1)
- GSTT1 (glutathione S-transferase theta 1)
- H3-3A (H3.3 histone A)
- HAS2 (hyaluronan synthase 2)
- HIF1A (hypoxia inducible factor 1 subunit alpha)
- HP (haptoglobin)
- HRAS (HRas proto-oncogene, GTPase)
- HRC (histidine rich calcium binding protein)
- ID4 (inhibitor of DNA binding 4)
- IDE (insulin degrading enzyme)
- IDH1 (isocitrate dehydrogenase (NADP(+)) 1)
- IDH2 (isocitrate dehydrogenase (NADP(+)) 2)
- IGFBP2 (insulin like growth factor binding protein 2)
- INA (internexin neuronal intermediate filament protein alpha)
- INHA (inhibin subunit alpha)
- IQGAP1 (IQ motif containing GTPase activating protein 1)
- KIAA1549 (KIAA1549)
- KIT (KIT proto-oncogene, receptor tyrosine kinase)
- KY (kyphoscoliosis peptidase)
- LGALS3 (galectin 3)
- MAP2 (microtubule associated protein 2)
- MBP (myelin basic protein)
- MDM2 (MDM2 proto-oncogene)
- MGMT (O-6-methylguanine-DNA methyltransferase)
- MIB1 (MIB E3 ubiquitin protein ligase 1)
- MKI67 (marker of proliferation Ki-67)
- MLH1 (mutL homolog 1)
- MMUT (methylmalonyl-CoA mutase)
- MOS (MOS proto-oncogene, serine/threonine kinase)
- MSH2 (mutS homolog 2)
- MSH6 (mutS homolog 6)
- MTOR (mechanistic target of rapamycin kinase)
- MVD (mevalonate diphosphate decarboxylase)
- MVP (major vault protein)
- MYC (MYC proto-oncogene, bHLH transcription factor)
- NES (nestin)
- NF1 (neurofibromin 1)
- NF2 (NF2, moesin-ezrin-radixin like (MERLIN) tumor suppressor)
- NKX2-2 (NK2 homeobox 2)
- NOTCH1 (notch receptor 1)
- NOTCH2 (notch receptor 2)
- NSF (N-ethylmaleimide sensitive factor, vesicle fusing ATPase)
- OLIG1 (oligodendrocyte transcription factor 1)
- OLIG2 (oligodendrocyte transcription factor 2)
- PCNA (proliferating cell nuclear antigen)
- PDGFB (platelet derived growth factor subunit B)
- PDGFRA (platelet derived growth factor receptor alpha)
- PDGFRB (platelet derived growth factor receptor beta)
- PIK3CA (phosphatidylinositol-4,5-bisphosphate 3-kinase catalytic subunit alpha)
- PML (PML nuclear body scaffold)
- PMS2 (PMS1 homolog 2, mismatch repair system component)
- POLE (DNA polymerase epsilon, catalytic subunit)
- POMC (proopiomelanocortin)
- PTEN (phosphatase and tensin homolog)
- PTGS2 (prostaglandin-endoperoxide synthase 2)
- PTPRZ1 (protein tyrosine phosphatase receptor type Z1)
- RB1 (RB transcriptional corepressor 1)
- REN (renin)
- RHO (rhodopsin)
- RTN4 (reticulon 4)
- SOX10 (SRY-box transcription factor 10)
- SOX2 (SRY-box transcription factor 2)
- SP1 (Sp1 transcription factor)
- SRC (SRC proto-oncogene, non-receptor tyrosine kinase)
- TERT (telomerase reverse transcriptase)
- TF (transferrin)
- TNF (tumor necrosis factor)
- TOP2A (DNA topoisomerase II alpha)
- TP53 (tumor protein p53)
- TP73 (tumor protein p73)
- TTR (transthyretin)
- VIP (vasoactive intestinal peptide)
